GO term: T cell receptor complex
Species: Homo sapiens
Database: Gene Ontology annotations
Description: A protein complex that contains a disulfide-linked heterodimer of T cell receptor (TCR) chains, which are members of the immunoglobulin superfamily, and mediates antigen recognition, ultimately resulting in T cell activation. The TCR heterodimer is associated with the CD3 complex, which consists of the nonpolymorphic polypeptides gamma, delta, epsilon, zeta, and, in some cases, eta (an RNA splice variant of zeta) or Fc epsilon chains.
Identifier: GO:0042101
Synonyms: T lymphocyte receptor complex; T-cell receptor complex; T-lymphocyte receptor complex; TCR complex
Parent terms: is a plasma membrane signaling receptor complex
Child terms with annotated genes: alpha-beta T cell receptor complex (12); gamma-delta T cell receptor complex (6)
Aspect: cellular component
Evidence codes: IBA biological aspect of ancestor; IDA direct assay; IEA electronic annotation; NAS non-traceable author statement; TAS traceable author statement

Genes annotated directly (12):
- SYK (spleen associated tyrosine kinase): part of, IDA PMID:8176201; IEA
- CD8A (CD8 subunit alpha): part of, NAS PMID:11131152
- ALCAM (activated leukocyte cell adhesion molecule): colocalizes with, IDA PMID:15294938
- CD3E (CD3 epsilon subunit of T-cell receptor complex): part of, IDA PMID:8176201
- ZAP70 (zeta chain of T cell receptor associated protein kinase 70): part of, IDA PMID:8176201; IEA
- TRAT1 (T cell receptor associated transmembrane adaptor 1): part of, IDA PMID:11390434; IBA
- CD4 (CD4 molecule): part of, NAS PMID:8512039
- CD3D (CD3 delta subunit of T-cell receptor complex): part of, IDA PMID:8176201
- CD247 (CD247 molecule): part of, TAS PMID:3785426; IDA PMID:8176201
- CD6 (CD6 molecule): colocalizes with, IDA PMID:15294938
- CEACAM1 (CEA cell adhesion molecule 1): colocalizes with, IDA PMID:18424730
- CD8B (CD8 subunit beta): part of, NAS PMID:11131152

Genes annotated directly: part of, IEA (4):
- APBB1IP (amyloid beta precursor protein binding family B member 1 interacting protein)
- TRA (T cell receptor alpha locus)
- SKAP1 (src kinase associated phosphoprotein 1)
- TRAC (T cell receptor alpha constant)

Further genes annotated to more specific terms (10):
TRGC2, TRBV19, PTPN6, TRGC1, TRBC2, TRB, TRDC, CD3G, TRBC1, TRAV27
